microRNA: hsa-miR-370-3p
Species: Homo sapiens
Database: DIANA-TarBase v9

Targets supported by HITS-CLIP (359):
A2M, AAK1, ADGRB3, ADIPOR2, ADRB1, AKAP10, ALDH1L1, ANK2, ANKFY1, ARCN1, ARF3, ARFGEF2, ARHGEF3, ARHGEF7, ARID1A, ARID1B, ARID4B, ARNT2, ARPC1A, ASNS, ATP11C, ATP5PB, ATP6V1A, ATP6V1D, ATP6V1H,
BAZ2A, BGN, BIRC6, BMERB1, BSN, BTF3L4, BTRC, BUB3, C4B, CAB39, CACNB4, CALD1, CAMK1G, CAMSAP1, CASC3, CASK, CCDC25, CCDC6, CD44, CDC42BPA, CDC73, CDK12, CDK19, CELSR2, CEP350,
CEP57L1, CEP89, CHMP4B, CHURC1-FNTB, CLASP2, CLCN3, CLMN, CLPTM1, CNST, CNTNAP4, COA4, COPB2, COQ10B, COTL1, CPED1, CPSF2, CREBBP, CRKL, CRTC1, CSMD2, CYRIB, DBN1, DBNDD2, DEPDC5, DGKI,
DIP2B, DLG3, DMXL1, DNAAF9, DNAJC14, DSCAM, DST, DYNC1H1, EDC4, EFEMP1, EHMT2, EIF2AK4, EIF3D, ELAVL1, ELP2, EMC1, EML1, ENSG00000261915, ENSG00000283228, ENSG00000283782, ENSG00000284292, ENSG00000287694, ENSG00000288721, ENTPD4, EP300,
EPRS1, ERC1, ETS1, EVL, EXOC8, EXOSC10, FAIM2, FCGBP, FDFT1, FER, FGF12, FKBP4, FLNA, FLT1, FMR1, FNBP4, FNTB, FOXN3, FSTL1, GABBR2, GIGYF1, GMPPA, GOLGA1, GOLGA4, GPI,
GPS2, GRIA3, GRIK1, GRIN2B, GRM5, GUCY1B1, H2BC11, H2BC5, HDLBP, HECW2, HERC4, HIPK1, HMGXB3, HNRNPH3, HOOK3, HSPA4, IGFBP4, IL17RA, ILDR2, INO80D, IP6K1, IPO5, IPO7, ITFG1, ITGAV,
ITPKB, KALRN, KAT6B, KCTD12, KCTD4, KDM2A, KIAA0319L, KIF1A, KIT, KLF9, KLHL15, LARP4, LIG3, LRP1, LRPAP1, MAML1, MAN2A2, MAP2, MAP2K1, MAP3K2, MAP4K4, MAPK6, MAPRE1, MARK3, MBLAC2,
MED10, MED12L, MED14, MED20, MEGF11, MEIS2, MERTK, MIA3, MIDN, MON2, MORC2, MT-ND2, MTCL2, MTLN, MTMR3, MTMR6, MYBBP1A, MYH10, NAA15, NAV1, NCOA4, NFAT5, NFE2L1, NHLRC2, NHS,
NKTR, NLK, NNAT, NNT, NOVA1, NPY5R, NUFIP1, OAT, OGA, PAFAH1B1, PBLD, PCDHA1, PCDHA10, PCDHA11, PCDHA12, PCDHA13, PCDHA2, PCDHA3, PCDHA4, PCDHA5, PCDHA6, PCDHA7, PCDHA8, PCDHA9, PCDHAC1,
PCDHAC2, PCGF5, PCM1, PDCD6IP, PDE4DIP, PDIK1L, PHACTR1, PHC2, PHF20L1, PHLDB2, PIGQ, PIK3IP1, PIM1, PIP4K2B, PLCG1, PLXNA2, PNISR, POLE4, POLR3A, PPFIA3, PPM1A, PPP1R12A, PPTC7, PRKAB2, PRPF19,
PRPF8, PSMD11, PSMD12, PSME3IP1, PTPRZ1, PUM1, PUM2, PURB, QSER1, RAB1A, RAB5B, RAB9A, RAD23B, RAD50, RANBP2, RAPGEF5, RBBP4, RBFOX2, RBM5, RBM6, RDH11, REV3L, RFC2, RFX7, RGS14,
RHOH, RIOK3, RNF19A, RNF40, RPAP1, RPLP0, RPS6KA2, RSRC2, RUNX1T1, SAP30L, SCAMP5, SCN8A, SDC2, SDF4, SEC24C, SERBP1, SETBP1, SETDB1, SF3B2, SIK3, SIPA1L2, SLC1A4, SLC23A2, SLC4A7, SLITRK1,
SMG1, SNAP47, SORBS1, SORL1, SOX9, SPTB, SRRM2, SRSF11, SSBP2, STUB1, SWT1, SYS1-DBNDD2, TAB3, TAF2, TANC2, TAOK1, TBCC, TCAIM, TCF12, TF, TFDP1, THRA, TIMM10B, TJP1, TLN1,
TMEM222, TNFRSF21, TNIK, TNKS2, TNRC6C, TPRG1L, TRIM24, TRIM44, TSC1, TTN, TXNIP, UBE2R2, UBE4A, UBE4B, UBXN7, USP32, VPS13B, VSTM4, VWF, WASHC2A, WDR91, WTAP, XRCC5, YWHAB, ZBTB18,
ZBTB33, ZCCHC14, ZDHHC23, ZFC3H1, ZFHX3, ZMIZ2, ZMYND11, ZNF622, ZRANB3

Targets supported by Luciferase Reporter Assay (1):
- MGMT (O-6-methylguanine-DNA methyltransferase)

Targets supported by Other (1):
MAP3K8
